# cadherin binding

Organism: Homo sapiens
Source: Gene Ontology annotations
Aspect: molecular function
Evidence codes: HDA high-throughput direct assay; IBA biological aspect of ancestor; IDA direct assay; IEA electronic annotation; IMP mutant phenotype; IPI physical interaction; ISS sequence or structural similarity; TAS traceable author statement

Binding to cadherin, a type I membrane protein involved in cell adhesion.

Genes annotated directly (277):
- SCYL1: enables, HDA PMID:25468996
- TES: enables, HDA PMID:25468996
- PTPN11: enables, IPI with CDH5 (occurs in endothelial cell of umbilical vein) PMID:15985432
- YWHAZ: enables, HDA PMID:25468996
- CLINT1: enables, HDA PMID:25468996
- CTNNA3: enables, TAS PMID:11590244; IEA
- YKT6: enables, HDA PMID:25468996
- SNX1: enables, HDA PMID:25468996
- H1-10: enables, HDA PMID:25468996
- PTPRO: enables, IPI with CDH5 PMID:28926625; IBA
- SNX5: enables, HDA PMID:25468996
- VAPA: enables, HDA PMID:25468996
- PPME1: enables, HDA PMID:25468996
- PTPRM: enables, IDA PMID:9531566; IEA
- ESYT2: enables, HDA PMID:25468996
- PTPRJ: enables, IPI with CDH5 PMID:28926625; IEA
- ANLN (anillin, actin binding protein): enables, HDA PMID:25468996
- CTNNA1: enables, IPI with CDH24 PMID:12734196; HDA PMID:25468996; IPI with CDH2 PMID:7650039; IEA
- RPL14: enables, HDA PMID:25468996
- EPS15L1: enables, HDA PMID:25468996
- RAN: enables, HDA PMID:25468996
- DOCK9: enables, HDA PMID:25468996
- STX5: enables, HDA PMID:25468996
- NDRG1 (N-myc downstream regulated 1): enables, IDA PMID:17786215; HDA PMID:25468996
- VASN (vasorin): enables, HDA PMID:25468996
- DDX6: enables, HDA PMID:25468996
- WASF2: enables, HDA PMID:25468996
- PICALM: enables, HDA PMID:25468996
- RPL6: enables, HDA PMID:25468996
- CSNK1D: enables, HDA PMID:25468996
- CCNB2: enables, HDA PMID:25468996
- CAPG: enables, HDA PMID:25468996
- EXOC3: enables, HDA PMID:25468996
- LDHA: enables, HDA PMID:25468996
- ZC3H15: enables, HDA PMID:25468996
- RAB11B: enables, HDA PMID:25468996
- YWHAB: enables, HDA PMID:25468996
- PRDX1: enables, HDA PMID:25468996
- MPRIP: enables, HDA PMID:25468996
- STAT1: enables, HDA PMID:25468996
- JUP: enables, IPI with UniProtKB:P10288 PMID:1639850; IPI with CDH1 PMID:1639850; HDA PMID:25468996; IPI with CDH2 PMID:7650039; 2 more
- EIF3E: enables, HDA PMID:25468996
- CEMIP2: enables, HDA PMID:25468996
- EHD4: enables, HDA PMID:25468996
- UBFD1: enables, HDA PMID:25468996
- HCFC1: enables, HDA PMID:25468996
- ANK3: enables, ISS
- PRDX6 (peroxiredoxin 6): enables, HDA PMID:25468996
- TRIM25: enables, HDA PMID:25468996
- PFKP: enables, HDA PMID:25468996
- SFN: enables, HDA PMID:25468996
- PCBP1: enables, HDA PMID:25468996
- LASP1: enables, HDA PMID:25468996
- SWAP70: enables, HDA PMID:25468996
- ASAP1: enables, HDA PMID:25468996
- ENO1: enables, HDA PMID:25468996
- EIF5: enables, HDA PMID:25468996
- RAB1A: enables, HDA PMID:25468996
- PAK2: enables, HDA PMID:25468996
- AFDN: enables, HDA PMID:25468996
- ARHGAP1: enables, HDA PMID:25468996
- PAICS: enables, HDA PMID:25468996
- PDXDC1: enables, HDA PMID:25468996
- CHMP2B (charged multivesicular body protein 2B): enables, HDA PMID:25468996
- SCRIB: enables, HDA PMID:25468996
- PTPRB (protein tyrosine phosphatase receptor type B): enables, IPI with CDH5 PMID:28926625; IBA; IEA
- EPS8L2: enables, HDA PMID:25468996
- CLIC1: enables, HDA PMID:25468996
- ITGA6: enables, HDA PMID:25468996
- DHX29: enables, HDA PMID:25468996
- RPL29: enables, HDA PMID:25468996
- MARK2: enables, HDA PMID:25468996
- SNX9: enables, HDA PMID:25468996
- EPS8L1: enables, HDA PMID:25468996
- FMNL2: enables, HDA PMID:25468996
- EPS15: enables, HDA PMID:25468996
- PCMT1: enables, HDA PMID:25468996
- CAST: enables, HDA PMID:25468996
- MRTFB: enables, HDA PMID:25468996
- SH3GLB1: enables, HDA PMID:25468996
- ARHGAP18: enables, HDA PMID:25468996
- RPS26: enables, HDA PMID:25468996
- ARFIP2: enables, HDA PMID:25468996
- MPP7: enables, HDA PMID:25468996
- PARVA: enables, HDA PMID:25468996
- EVPL: enables, HDA PMID:25468996
- LARP1: enables, HDA PMID:25468996
- EEF2: enables, HDA PMID:25468996
- CKAP5: enables, HDA PMID:25468996
- CORO1B: enables, HDA PMID:25468996
- TBC1D10A: enables, HDA PMID:25468996
- NCK1: enables, HDA PMID:25468996
- TJP2: enables, HDA PMID:25468996
- VCL: enables, HDA PMID:25468996; ISS PMID:20086044
- SHTN1: enables, HDA PMID:25468996
- SEPTIN7: enables, HDA PMID:25468996
- RPL23A: enables, HDA PMID:25468996
- SERBP1: enables, HDA PMID:25468996
- FLNA: enables, HDA PMID:25468996
- CD2AP: enables, HDA PMID:25468996
- ADD1: enables, HDA PMID:25468996
- PSMB6: enables, HDA PMID:25468996
- AHSA1 (activator of HSP90 ATPase activity 1): enables, HDA PMID:25468996
- RPS2: enables, HDA PMID:25468996
- EIF2A (eukaryotic translation initiation factor 2A): enables, HDA PMID:25468996
- PTPRH (protein tyrosine phosphatase receptor type H): enables, IPI with CDH5 PMID:28926625; IEA
- EPN2: enables, HDA PMID:25468996
- SPTBN1: enables, HDA PMID:25468996
- RACK1: enables, HDA PMID:25468996
- CRKL: enables, HDA PMID:25468996
- USP8: enables, HDA PMID:25468996
- TJP1: enables, HDA PMID:25468996
- ATIC: enables, HDA PMID:25468996
- PLCB3: enables, HDA PMID:25468996
- CAPZA1: enables, HDA PMID:25468996
- TLN1: enables, HDA PMID:25468996
- RPL7A: enables, HDA PMID:25468996
- S100P: enables, HDA PMID:25468996
- VAPB: enables, HDA PMID:25468996
- KTN1: enables, HDA PMID:25468996
- TWF1: enables, HDA PMID:25468996
- RPL34: enables, HDA PMID:25468996
- DDX3X: enables, HDA PMID:25468996
- VASP: enables, HDA PMID:25468996
- CCS: enables, HDA PMID:25468996
- EPHA2: enables, HDA PMID:25468996
- EIF4H: enables, HDA PMID:25468996
- PHLDB2: enables, HDA PMID:25468996
- H3C1: enables, HDA PMID:25468996
- ITGB1: enables, HDA PMID:25468996
- LRRFIP1: enables, HDA PMID:25468996
- CDK5R1: enables, ISS
- HSPA8: enables, HDA PMID:25468996
- TBC1D2: enables, IPI with CDH1 PMID:20116244
- ACVR1: enables, IPI with CDH5 (occurs in endothelial cell of umbilical vein) PMID:26598555
- MACF1 (microtubule actin crosslinking factor 1): enables, HDA PMID:25468996
- FNBP1L: enables, HDA PMID:25468996
- SH3GLB2: enables, HDA PMID:25468996
- PKP2: enables, HDA PMID:25468996; IBA
- GOLGA2: enables, HDA PMID:25468996
- SH3GL1: enables, HDA PMID:25468996
- ERC1: enables, HDA PMID:25468996
- ARHGEF16: enables, HDA PMID:25468996
- PUF60 (poly(U) binding splicing factor 60): enables, HDA PMID:25468996
- CTNNB1: enables, IPI with CDH5 PMID:18287330; IPI with CDH1 PMID:18593713; HDA PMID:25468996; IEA; 1 more
- NUDC: enables, HDA PMID:25468996
- DBN1: enables, HDA PMID:25468996
- DNAJB1: enables, HDA PMID:25468996
- RANBP1: enables, HDA PMID:25468996
- NOTCH3: enables, HDA PMID:25468996
- SEPTIN2: enables, HDA PMID:25468996
- RDX: enables, HDA PMID:25468996
- EFHD2: enables, HDA PMID:25468996
- CALD1: enables, HDA PMID:25468996
- EEF1D: enables, HDA PMID:25468996
- CTNNA2: enables, HDA PMID:25468996; IEA
- YWHAE: enables, HDA PMID:25468996
- PKM (pyruvate kinase M1/2): enables, HDA PMID:25468996
- TWF2: enables, HDA PMID:25468996
- AHNAK: enables, HDA PMID:25468996
- TMPO: enables, HDA PMID:25468996
- LAD1: enables, HDA PMID:25468996
- IST1: enables, HDA PMID:25468996
- EIF2S3: enables, HDA PMID:25468996
- PKN2: enables, HDA PMID:25468996
- HSP90AB1: enables, HDA PMID:25468996
- EMD: enables, HDA PMID:25468996
- KDR: enables, IPI with CDH5 PMID:11950700; IPI with CDH5 PMID:25893857
- PPFIBP1: enables, HDA PMID:25468996
- HDLBP: enables, HDA PMID:25468996
- IQGAP1: enables, HDA PMID:25468996
- PLEC: enables, HDA PMID:25468996
- COBLL1: enables, HDA PMID:25468996
- PPL: enables, HDA PMID:25468996
- MAPRE1: enables, HDA PMID:25468996
- OLFM4: enables, IMP PMID:16566923
- ARGLU1: enables, HDA PMID:25468996
- FASN: enables, HDA PMID:25468996
- RARS1: enables, HDA PMID:25468996
- TXNDC9: enables, HDA PMID:25468996
- PPP1R13L: enables, HDA PMID:25468996
- DLG1: enables, HDA PMID:25468996
- FSCN1: enables, HDA PMID:25468996
- FLNB: enables, HDA PMID:25468996
- CIP2A: enables, HDA PMID:25468996
- SPTAN1 (spectrin alpha, non-erythrocytic 1): enables, HDA PMID:25468996
- CHMP4B: enables, HDA PMID:25468996
- CDH1: enables, HDA PMID:25468996; IBA
- RSL1D1: enables, HDA PMID:25468996
- TRPC4 (transient receptor potential cation channel subfamily C member 4): enables, IPI with CDH5 PMID:19996314
- CAPZB: enables, HDA PMID:25468996
- DAB2IP: enables, HDA PMID:25468996
- PACSIN2: enables, HDA PMID:25468996
- MICALL1: enables, HDA PMID:25468996
- CD46 (CD46 molecule): enables, IPI with CDH1 PMID:23086448
- GCN1: enables, HDA PMID:25468996
- PARK7: enables, HDA PMID:25468996
- NUMB: enables, HDA PMID:25468996; IEA
- CGN: enables, HDA PMID:25468996
- GPRC5A: enables, HDA PMID:25468996
- OLA1: enables, HDA PMID:25468996
- GLOD4: enables, HDA PMID:25468996
- ARVCF: enables, IPI with CDH1 PMID:10725230; IBA; IEA
- PROM1: enables, IPI with UniProtKB:Q8VHP6 PMID:18654668
- KIF5B: enables, HDA PMID:25468996
- PAK6: enables, HDA PMID:25468996
- UNC45A: enables, HDA PMID:25468996
- NIBAN2: enables, HDA PMID:25468996
- GIPC1: enables, HDA PMID:25468996
- LRRC59: enables, HDA PMID:25468996
- BZW2: enables, HDA PMID:25468996
- TAGLN2: enables, HDA PMID:25468996
- BAG3: enables, HDA PMID:25468996
- MYH9 (myosin heavy chain 9): enables, HDA PMID:25468996
- NOP56 (NOP56 ribonucleoprotein): enables, HDA PMID:25468996
- PFN1: enables, HDA PMID:25468996
- ALDOA: enables, HDA PMID:25468996
- STK24: enables, HDA PMID:25468996
- PTPRT: enables, IPI with UniProtKB:P09803 PMID:16973135; IPI with UniProtKB:P15116 PMID:16973135; IPI with UniProtKB:P55284 PMID:16973135; IEA
- CCT8: enables, HDA PMID:25468996
- SPTBN2 (spectrin beta, non-erythrocytic 2): enables, HDA PMID:25468996
- MYO1B: enables, HDA PMID:25468996
- RUVBL1: enables, HDA PMID:25468996
- CNN2: enables, HDA PMID:25468996
- MB21D2 (Mab-21 domain containing 2): enables, HDA PMID:25468996
- HSPA1A: enables, HDA PMID:25468996
- ATXN2L: enables, HDA PMID:25468996
- SEPTIN9 (septin 9): enables, HDA PMID:25468996
- SLK: enables, HDA PMID:25468996
- CTNND1: enables, IPI with CDH1 PMID:10725230; IPI with CDH24 PMID:12734196; HDA PMID:25468996; IBA; 1 more
- SNX2 (sorting nexin 2): enables, HDA PMID:25468996
- PTPN1: enables, HDA PMID:25468996
- FXYD5: enables, IDA PMID:11756660
- LYPLA2: enables, HDA PMID:25468996
- GAPVD1: enables, HDA PMID:25468996
- EEF1G: enables, HDA PMID:25468996
- EIF4G2: enables, HDA PMID:25468996
- RANGAP1: enables, HDA PMID:25468996
- BZW1: enables, HDA PMID:25468996
- KLC2 (kinesin light chain 2): enables, HDA PMID:25468996
- ZC3HAV1: enables, HDA PMID:25468996
- F11R: enables, HDA PMID:25468996
- CBL: enables, HDA PMID:25468996
- PLIN3: enables, HDA PMID:25468996
- GOLGA3: enables, HDA PMID:25468996
- BMPR2: enables, IPI with CDH5 (occurs in endothelial cell of umbilical vein) PMID:26598555
- RPL15: enables, HDA PMID:25468996
- LIMA1 (LIM domain and actin binding 1): enables, HDA PMID:25468996
- CDH13: enables, IDA PMID:10601632; IBA
- GIGYF2: enables, HDA PMID:25468996
- RPL24: enables, HDA PMID:25468996
- USO1: enables, HDA PMID:25468996
- UBAP2: enables, HDA PMID:25468996
- EZR: enables, HDA PMID:25468996
- SND1: enables, HDA PMID:25468996
- ABCF3: enables, HDA PMID:25468996
- EHD1: enables, HDA PMID:25468996
- P2RX4: enables, IPI with CDH5 PMID:12088286
- CTTN: enables, HDA PMID:25468996
- STK38: enables, HDA PMID:25468996
- PI4KA: enables, HDA PMID:25468996
- DIAPH3: enables, HDA PMID:25468996
- EGFR: enables, HDA PMID:25468996
- BSG: enables, HDA PMID:25468996
- SLC3A2: enables, HDA PMID:25468996
- MRE11: enables, HDA PMID:25468996
- HNRNPK: enables, HDA PMID:25468996
- NHERF2: enables, HDA PMID:25468996
- CNOT12: enables, HDA PMID:25468996
- SRC: enables, HDA PMID:25468996
- DBNL: enables, HDA PMID:25468996
- CC2D1A: enables, HDA PMID:25468996
- IDH1: enables, HDA PMID:25468996
- CHMP5: enables, HDA PMID:25468996
- HSPA5: enables, HDA PMID:25468996
- RTN4: enables, IPI with CDH5 PMID:21183689; HDA PMID:25468996
- ABI1 (abl interactor 1): enables, HDA PMID:25468996

Genes annotated directly: enables, IBA (26):
CDH20, CDH2, CDH17, CDH12, CDH24, CDH18, PKP4, CDH8, CDH23, CDH7, CDHR3, CDH26, CDH19, PKP1, CDH9, CDH15, CDH6, CDH5, CDH11, CDH10, CDH3, CDH4, CDH22, CTNND2, DCHS1,
PKP3

Genes annotated directly: enables, IEA (5):
OBSCN, MMP24, PSEN1, CTNNAL1, CNGA3

Shown not to apply (1):
- APC (APC regulator of Wnt signaling pathway): enables, IDA PMID:7890674

Further genes annotated to more specific terms (17):
- ANXA1 (annexin A1)
- ANXA2 (annexin A2)
- BAIAP2 (BAR/IMD domain containing adaptor protein 2)
- BAIAP2L1 (BAR/IMD domain containing adaptor protein 2 like 1)
- CDC42EP1 (CDC42 effector protein 1)
- CNN3 (calponin 3)
- EPCAM (epithelial cell adhesion molecule)
- KRT18 (keratin 18)
- PAK4 (p21 (RAC1) activated kinase 4)
- PDLIM1 (PDZ and LIM domain 1)
- PDLIM5 (PDZ and LIM domain 5)
- PPP1CA (protein phosphatase 1 catalytic subunit alpha)
- RAB10 (RAB10, member RAS oncogene family)
- S100A11 (S100 calcium binding protein A11)
- STXBP6 (syntaxin binding protein 6)
- TMOD3 (tropomodulin 3)
- TRIM29 (tripartite motif containing 29)

Identifier: GO:0045296
Parent terms: is a cell adhesion molecule binding
Child terms with annotated genes: cadherin binding involved in cell-cell adhesion (18)
